Set: PMC5949932 F2
Species: Homo sapiens
Database: Enrichr library PFOCR Pathways 2023
Study: PMC5949932
Set type: genes read from a pathway figure of a published paper
Resource: https://pfocr.wikipathways.org/

Genes (10):
- WIF1 (Wnt inhibitory factor 1)
- ABL2 (ABL proto-oncogene 2, non-receptor tyrosine kinase)
- S100A9 (S100 calcium binding protein A9)
- MYB (MYB proto-oncogene, transcription factor)
- LAMC2 (laminin subunit gamma 2)
- CDH1 (cadherin 1)
- S100A8 (S100 calcium binding protein A8)
- MMP9 (matrix metallopeptidase 9)
- JAM2 (junctional adhesion molecule 2)
- AR (androgen receptor)
